Organism: Bos taurus
Source: Gene Ontology annotations
Aspect: biological process
Evidence codes: IBA biological aspect of ancestor; IEA electronic annotation

Genes annotated directly (2):
- FGG (fibrinogen gamma chain): involved in, IBA; IEA
- FGA (fibrinogen alpha chain): involved in, IBA

Genes annotated directly: involved in, IEA (7):
- CD44 (CD44 molecule)
- LCK (LCK proto-oncogene, Src family tyrosine kinase)
- BMP7 (bone morphogenetic protein 7)
- SKAP1 (src kinase associated phosphoprotein 1)
- IL1B (interleukin 1 beta)
- AGER (advanced glycosylation end-product specific receptor)
- GCNT2 (glucosaminyl (N-acetyl) transferase 2)

GO term: positive regulation of heterotypic cell-cell adhesion
Any process that activates or increases the frequency, rate, or extent of heterotypic cell-cell adhesion.
Identifier: GO:0034116
Parent terms: is a positive regulation of cell-cell adhesion; is a regulation of heterotypic cell-cell adhesion
Regulates: positively regulates heterotypic cell-cell adhesion
